# Short bowel syndrome

Organism: Homo sapiens
Source: Enrichr library Rare Diseases AutoRIF Gene Lists
Set type: genes associated with a disease
Resource: https://amp.pharm.mssm.edu/geneshot/

Genes (146):
ABO ACE ACR ADM ADRA2A AFP AGA APC ASCL2 BAD BAX BCR BID BMI1 BMP1 C3 C5 C7 CAPS CASP3 CCK CCN2 CCND1 CCS CD34
CD36 CD4 CD68 CFTR CGA CHAT CIC CIT CLC CLMP CRP CTNNB1 CYP3A4 DAO DPP4 EFS EGF EGFR EPCAM ERAS F2 F3 FAP FAS FGF1
FGF19 FGF2 FGF7 FGFR2 FLNA FOS FOXP3 GALT GAN GATA4 GHR GIP GLA GLI1 GLP1R GLP2R GRP HBEGF HES1 HGF HP HPD HPN IFRD1 IGF1
IGF1R IGF2 IGFBP3 IL10 IL11 IL6 INS KIN KIT KY LARS1 LBP LCT LEP LGR5 MAL MARCO MCL1 MIA MKI67 MLN MOS MSC MSN MUC2
MYC NEB NMS NNT NOD2 NOTCH1 NOTO NPS NSF OCLN PCNA PIK3R1 PIP POLE PRKN PTH PTS PYY RAN RELA REN RET RHO SACS SCT
SKIC2 SKIC3 SLC15A1 SLC5A1 SLC6A4 SMS SOX9 SSB STAT3 STK11 TES TF TFF3 TG TGFB2 TLE5 TLR4 TNF TTPA VIP VIT
